Organism: Homo sapiens
Source: DisGeNET, all sources
Class: Neoplastic Process

Score 0.1 to 0.3 (3):
ALK, EGFR, ERBB2

Score below 0.1, mostly text-mined (99):
- BRCA1 (BRCA1 DNA repair associated)
- GJB1 (gap junction protein beta 1)
- AKT1 (AKT serine/threonine kinase 1)
- GRN (granulin precursor)
- KRAS (KRas proto-oncogene, GTPase)
- PIK3CA (phosphatidylinositol-4,5-bisphosphate 3-kinase catalytic subunit alpha)
- PTEN (phosphatase and tensin homolog)
- ROS1 (ROS proto-oncogene 1, receptor tyrosine kinase)
- TNF (tumor necrosis factor)
- TTR (transthyretin)
- CD274 (CD274 molecule)
- OCLN (occludin)
- ABL1 (ABL proto-oncogene 1, non-receptor tyrosine kinase)
- ERGIC1 (endoplasmic reticulum-golgi intermediate compartment 1)
- AR (androgen receptor)
- ASIP (agouti signaling protein)
- ASPA (aspartoacylase)
- BCL2 (BCL2 apoptosis regulator)
- BCL2A1 (BCL2 related protein A1)
- BCR (BCR activator of RhoGEF and GTPase)
- BRAF (B-Raf proto-oncogene, serine/threonine kinase)
- BRCA2 (BRCA2 DNA repair associated)
- C3 (complement C3)
- CD34 (CD34 molecule)
- CD44 (CD44 molecule (IN blood group))
- CD74 (CD74 molecule)
- CDK4 (cyclin dependent kinase 4)
- CLCN7 (Cl-/H+ antiporter 7)
- CSF2 (colony stimulating factor 2)
- CTNNB1 (catenin beta 1)
- DGKB (diacylglycerol kinase beta)
- DGUOK (deoxyguanosine kinase)
- DMD (dystrophin)
- FHL2 (four and a half LIM domains 2)
- FHL3 (four and a half LIM domains 3)
- MLANA (melan-A)
- FLNA (filamin A)
- GBA1 (glucosylceramidase beta 1)
- GBA1LP (glucosylceramidase beta 1 like, pseudogene)
- GCH1 (GTP cyclohydrolase 1)
- IGFALS (insulin like growth factor binding protein acid labile subunit)
- IL1A (interleukin 1 alpha)
- IL1B (interleukin 1 beta)
- IL6 (interleukin 6)
- IL15 (interleukin 15)
- LAMC2 (laminin subunit gamma 2)
- MAGEA3 (MAGE family member A3)
- MBL2 (mannose binding lectin 2)
- MMP2 (matrix metallopeptidase 2)
- MMP9 (matrix metallopeptidase 9)
- MYCN (MYCN proto-oncogene, bHLH transcription factor)
- NCAM1 (neural cell adhesion molecule 1)
- NRAS (NRAS proto-oncogene, GTPase)
- NT5E (5'-nucleotidase ecto)
- NTRK1 (neurotrophic receptor tyrosine kinase 1)
- DDR2 (discoidin domain receptor tyrosine kinase 2)
- PDK1 (pyruvate dehydrogenase kinase 1)
- PGR (progesterone receptor)
- PIK3CB (phosphatidylinositol-4,5-bisphosphate 3-kinase catalytic subunit beta)
- PIK3CD (phosphatidylinositol-4,5-bisphosphate 3-kinase catalytic subunit delta)
- PIK3CG (phosphatidylinositol-4,5-bisphosphate 3-kinase catalytic subunit gamma)
- MAP2K1 (mitogen-activated protein kinase kinase 1)
- S100A1 (S100 calcium binding protein A1)
- S100B (S100 calcium binding protein B)
- SCT (secretin)
- CCL2 (C-C motif chemokine ligand 2)
- SMARCA1 (SNF2 related chromatin remodeling ATPase 1)
- SOD1 (superoxide dismutase 1)
- SPP1 (secreted phosphoprotein 1)
- TERT (telomerase reverse transcriptase)
- TIMP1 (TIMP metallopeptidase inhibitor 1)
- TIMP2 (TIMP metallopeptidase inhibitor 2)
- TP53 (tumor protein p53)
- TTC4 (tetratricopeptide repeat domain 4)
- CHAF1B (chromatin assembly factor 1 subunit B)
- DGKE (diacylglycerol kinase epsilon)
- PROM1 (prominin 1)
- CNOT8 (CCR4-NOT transcription complex subunit 8)
- ATG5 (autophagy related 5)
- CHAF1A (chromatin assembly factor 1 subunit A)
- CNTNAP2 (contactin associated protein 2)
- CNOT7 (CCR4-NOT transcription complex subunit 7)
- A1CF (APOBEC1 complementation factor)
- WWOX (WW domain containing oxidoreductase)
- IL17D (interleukin 17D)
- MYDGF (myeloid derived growth factor)
- CHPT1 (choline phosphotransferase 1)
- NIF3L1 (NGG1 interacting factor 3 like 1)
- GATM (glycine amidinotransferase)
- DHDDS (dehydrodolichyl diphosphate synthase subunit)
- CD276 (CD276 molecule)
- ROPN1L (rhophilin associated tail protein 1 like)
- AGAP3 (ArfGAP with GTPase domain, ankyrin repeat and PH domain 3)
- MAGEB6 (MAGE family member B6)
- IL27 (interleukin 27)
- ASPM (assembly factor for spindle microtubules)
- RTL1 (retrotransposon Gag like 1)
- MIR29A (microRNA 29a)
- MIR30D (microRNA 30d)

Disease: CNS metastases
UMLS: C0686377
